Organism: Candida parapsilosis CDC317
Source: Gene Ontology annotations
Aspect: molecular function
Evidence codes: IEA electronic annotation

Genes annotated directly (1):
- HIS7 (imidazoleglycerol-phosphate synthase): enables, IEA

GO term: oxo-acid-lyase activity
Catalysis of the cleavage of a C-C bond by other means than by hydrolysis or oxidation, of a 3-hydroxy acid.
Identifier: GO:0016833
Synonyms: oxo-acid lyase activity; oxoacid lyase activity
Parent terms: is a carbon-carbon lyase activity
